TJP1 (Homo sapiens): relations recorded in curated interaction databases

TJP1 interacts with AATF (BioGRID) [PMID 31363146]; ACTA1 (HPRD) [PMID 9214391]; ACTB (IntAct/BioGRID/HPRD) [PMID 16944923, 26496610, 34079125]; ACTN1 (BioGRID) [PMID 16944923]; ACTN4 (IntAct/BioGRID/HPRD) [PMID 16944923]; ACTR3 (BioGRID) [PMID 34079125]; AFDN (IntAct/BioGRID/HPRD) [PMID 10334923, 23750010, 34079125]; AHCY (IntAct) [PMID 28877994]; AMOT (BioGRID) [PMID 34079125]; ANGPT1 (BioGRID) [PMID 35271311]; ANLN (BioGRID) [PMID 31586073]; ANXA6 (IntAct/BioGRID/HPRD) [PMID 16944923]; AR (BioGRID) [PMID 32814769]; ARL13B (BioGRID) [PMID 35844135]; ARPC1B (BioGRID) [PMID 36380368]; ARVCF (HPRD) [PMID 15456900]; ATG5 (BioGRID) [PMID 33024031]; ATP1A1 (BioGRID) [PMID 35681168]; AXL (BioGRID) [PMID 35022314]; B9D2 (IntAct/BioGRID) [PMID 26638075]; BAG3 (BioGRID) [PMID 34079125]; BCAR1 (IntAct) [PMID 28007913]; BICD1 (BioGRID) [PMID 28718761]; BICD2 (BioGRID) [PMID 28718761]; BRD7 (BioGRID) [PMID 30940648].
TJP1 interacts with BTF3 (BioGRID) [PMID 33644029]; BTRC (BioGRID) [PMID 25900982]; CALD1 (BioGRID) [PMID 35271311]; CALM1 (BioGRID) [PMID 35271311]; CALM2 (BioGRID) [PMID 35271311]; CALM3 (BioGRID) [PMID 35271311]; CAPN5 (BioGRID) [PMID 30024968]; CAPRIN1 (BioGRID/HPRD) [PMID 11060040, 35831314]; CAPZB (BioGRID) [PMID 35271311]; CBLB (BioGRID) [PMID 30024968]; CCDC102B (IntAct/BioGRID) [PMID 28514442]; CCDC8 (BioGRID) [PMID 24711643]; CCDC85C (BioGRID) [PMID 34079125]; CCNF (BioGRID) [PMID 36114006]; CCR1 (BioGRID) [PMID 33961781]; CDC14A (IntAct/BioGRID) [PMID 27880917]; CDC42 (BioGRID) [PMID 31871319]; CDC42BPB (IntAct) [PMID 21240187]; CDH1 (BioGRID/HPRD) [PMID 9214391, 25468996]; CDH5 (IntAct) [PMID 18662404]; CDK9 (BioGRID) [PMID 26209609]; CDKL2 (IntAct/BioGRID) [PMID 32707033]; CEP104 (IntAct/BioGRID) [PMID 26638075]; CEP128 (IntAct/BioGRID) [PMID 26638075]; CEP135 (IntAct/BioGRID) [PMID 26638075, 34079125, 35709258].
TJP1 interacts with CEP152 (IntAct/BioGRID) [PMID 26638075]; CEP63 (IntAct) [PMID 35709258]; CERS2 (BioGRID) [PMID 33961781]; CFAP141 (BioGRID) [PMID 33961781]; CFH (BioGRID) [PMID 34943047]; CFTR (IntAct) [PMID 17110338, 36012204]; CGN (BIND/IntAct/BioGRID) [PMID 10613913, 11042084, 12023291, 28514442, 33961781, 34079125]; CGNL1 (BioGRID) [PMID 34079125]; CHM (IntAct) [PMID 19615732]; CHMP4B (BioGRID) [PMID 31586073]; CIAO1 (BioGRID) [PMID 37689310]; CIT (BioGRID) [PMID 31586073]; CLDN1 (BioGRID/HPRD) [PMID 10601346]; CLDN16 (HPRD) [PMID 14628289]; CLDN2 (IntAct/BioGRID/HPRD) [PMID 10601346, 22546605]; CLDN3 (BioGRID/HPRD) [PMID 10601346]; CLDN4 (BioGRID/HPRD) [PMID 10601346]; CLDN5 (BioGRID/HPRD) [PMID 10601346]; CLDN6 (BioGRID/HPRD) [PMID 10601346]; CLDN7 (BioGRID/HPRD) [PMID 10601346]; CLDN8 (BioGRID/HPRD) [PMID 10601346, 31262043]; CLEC14A (BioGRID) [PMID 23979707]; CLP1 (HPRD) [PMID 11060040]; CNKSR2 (HPRD) [PMID 16637659]; CNTRL (IntAct/BioGRID) [PMID 26638075].
TJP1 interacts with COPB2 (BioGRID) [PMID 35831314]; CPSF3 (BioGRID) [PMID 35831314]; CPSF6 (BioGRID/HPRD) [PMID 11060040, 35831314]; CPSF7 (BioGRID) [PMID 35831314]; CRYBA4 (IntAct/BioGRID) [PMID 28514442, 33961781]; CSK (IntAct/BioGRID) [PMID 31980649]; CSNK2B (BioGRID) [PMID 33961781]; CTBP1 (IntAct) [PMID 31041561]; CTDSPL (IntAct/BioGRID) [PMID 27880917]; CTNNA1 (BioGRID/HPRD) [PMID 9214391, 34079125, 37381005]; CTNNB1 (BioGRID/HPRD) [PMID 9214391, 27684187, 34079125]; CTTN (IntAct/BioGRID/HPRD) [PMID 9792678, 28877994, 35271311]; CUL7 (BioGRID) [PMID 24711643]; CXADR (BioGRID) [PMID 34079125]; DCAF15 (BioGRID) [PMID 31452512]; DCAF4 (BioGRID) [PMID 37689310]; DCAF7 (BioGRID) [PMID 33961781]; DEFA1 (IntAct/BioGRID) [PMID 28514442, 33961781]; DEFA1B (IntAct/BioGRID) [PMID 28514442, 33961781]; DHX16 (BioGRID) [PMID 35831314]; DLG5 (BioGRID) [PMID 34079125]; DLST (IntAct/BioGRID) [PMID 29128334]; DNMBP (BioGRID) [PMID 34079125]; DTNA (BioGRID) [PMID 15834686]; DYRK2 (IntAct) [PMID 32707033].
TJP1 interacts with ECT2 (BioGRID) [PMID 31586073]; EFTUD2 (BioGRID) [PMID 28515276]; EGFR (BioGRID/HPRD) [PMID 12708492]; ELAVL1 (BioGRID) [PMID 19322201]; ENTR1 (BioGRID) [PMID 34079125]; EPB41L5 (BioGRID) [PMID 31462741]; ERCC3 (BioGRID) [PMID 35831314]; ERLEC1 (BioGRID) [PMID 33961781]; EZR (BioGRID) [PMID 34079125]; F11R (BioGRID/HPRD) [PMID 10856295, 12953056]; FAM114A2 (HPRD) [PMID 12023291]; FAM133A (BioGRID) [PMID 33961781]; FAM168A (BioGRID) [PMID 33961781]; FBF1 (IntAct/BioGRID) [PMID 26638075]; FBXO32 (BioGRID) [PMID 33462405]; FBXW7 (BioGRID) [PMID 33658012]; FGD5 (BioGRID) [PMID 33762435]; FLNA (IntAct/BioGRID/HPRD) [PMID 16944923]; FLOT1 (BioGRID) [PMID 34079125]; GBF1 (BioGRID) [PMID 31519766]; GJA1 (IntAct/BioGRID/HPRD) [PMID 9707407, 11313345, 16944923]; GJA3 (BioGRID/HPRD) [PMID 12808044]; GJA8 (BioGRID/HPRD) [PMID 12808044]; GJB3 (HPRD) [PMID 12154091]; GJC1 (HPRD) [PMID 11313345, 12064590].
TJP1 interacts with GJD3 (IntAct/BioGRID) [PMID 12154091]; GLDC (BioGRID) [PMID 34244482]; GNL2 (BioGRID) [PMID 33961781]; GRHPR (BioGRID) [PMID 26344197]; GRIN1 (HPRD) [PMID 10862698]; GRIN2D (HPRD) [PMID 10862698]; GSK3B (BioGRID) [PMID 30711629]; GYG1 (BioGRID) [PMID 34079125]; H2AC4 (BioGRID) [PMID 27248496]; H2AC8 (BioGRID) [PMID 27248496]; H2BC3 (BioGRID) [PMID 27248496]; H4C1 (BioGRID) [PMID 27248496]; H4C11 (BioGRID) [PMID 27248496]; H4C12 (BioGRID) [PMID 27248496]; H4C13 (BioGRID) [PMID 27248496]; H4C14 (BioGRID) [PMID 27248496]; H4C15 (BioGRID) [PMID 27248496]; H4C16 (BioGRID) [PMID 27248496]; H4C2 (BioGRID) [PMID 27248496]; H4C3 (BioGRID) [PMID 27248496]; H4C4 (BioGRID) [PMID 27248496]; H4C5 (BioGRID) [PMID 27248496]; H4C6 (BioGRID) [PMID 27248496]; H4C8 (BioGRID) [PMID 27248496]; H4C9 (BioGRID) [PMID 27248496].
TJP1 interacts with HDAC6 (BioGRID) [PMID 35676659]; HMGB1 (IntAct/BioGRID) [PMID 29721183]; HNRNPL (BioGRID) [PMID 28611215]; HOOK1 (BioGRID) [PMID 35831314]; HOOK3 (BioGRID) [PMID 28718761]; HSP90AA1 (BioGRID) [PMID 18591668]; HSPA1A (BioGRID) [PMID 32687490]; HSPA1B (BioGRID) [PMID 32687490]; HSPA7 (BioGRID) [PMID 32687490]; HSPA8 (BioGRID) [PMID 35831314]; IFI16 (BioGRID) [PMID 25693804]; IFI30 (IntAct/BioGRID) [PMID 26186194, 28514442, 33961781]; ISG15 (BioGRID) [PMID 33024031]; JAM2 (BioGRID/HPRD) [PMID 12953056]; JAM3 (BioGRID/HPRD) [PMID 12953056]; JCAD (BioGRID) [PMID 34079125]; KBTBD7 (IntAct/BioGRID) [PMID 20562859, 28514442, 33961781]; KCNK3 (IntAct) [PMID 36012204]; KHDRBS1 (BioGRID) [PMID 22745667]; KIAA1671 (BioGRID) [PMID 34079125]; KIF14 (BioGRID) [PMID 31586073, 34079125]; KIF20A (BioGRID) [PMID 31586073]; KIF23 (BioGRID) [PMID 31586073]; KIF2C (BioGRID) [PMID 33961781]; KIRREL1 (IntAct/BioGRID/HPRD) [PMID 12578837, 12865409, 22262837].
TJP1 interacts with KRAS (BioGRID) [PMID 34079125]; KRT1 (BioGRID/HPRD) [PMID 16944923]; KRT10 (IntAct/BioGRID/HPRD) [PMID 16944923]; KRT8 (IntAct/BioGRID/HPRD) [PMID 16944923]; L1TD1 (IntAct) [PMID 25702638]; LATS1 (BioGRID) [PMID 34079125]; LATS2 (BioGRID) [PMID 24255178]; LGALS14 (BioGRID) [PMID 33961781]; LIN28A (IntAct) [PMID 34816099]; LMO7 (BioGRID) [PMID 34079125]; LRRFIP2 (BioGRID) [PMID 35831314]; LUZP4 (BioGRID) [PMID 25662211]; LZTS2 (BioGRID) [PMID 34079125]; MAB21L2 (BioGRID) [PMID 33961781]; MAGI3 (IntAct) [PMID 10748157]; MAGIX (IntAct/BioGRID) [PMID 26186194, 28514442, 33961781]; MAPT (IntAct/BioGRID) [PMID 35063084, 36634849]; MARVELD2 (BioGRID) [PMID 33100129]; MCM2 (BioGRID) [PMID 35831314]; MECOM (BioGRID) [PMID 23858473]; MEN1 (BioGRID) [PMID 35850772]; MIB1 (BioGRID) [PMID 31462741]; MRE11 (BioGRID/HPRD) [PMID 11060040, 35831314]; MYC (BioGRID) [PMID 35013218]; MYO19 (IntAct/BioGRID) [PMID 26496610].
TJP1 interacts with MYO1C (IntAct/BioGRID) [PMID 26496610]; NAA40 (BioGRID) [PMID 33916271]; NAPA (IntAct) [PMID 28877994]; NAPG (IntAct) [PMID 28877994]; NDUFS6 (BioGRID) [PMID 22939629]; NDUFV2 (BioGRID) [PMID 22939629]; NEBL (BioGRID) [PMID 34079125]; NIN (IntAct/BioGRID) [PMID 26638075]; NOTCH2 (BioGRID) [PMID 22939629]; NTRK1 (BioGRID) [PMID 25921289]; NUDT21 (BioGRID/HPRD) [PMID 11060040, 35831314]; NUPR1 (BioGRID) [PMID 32780723]; OBSL1 (BioGRID) [PMID 24711643]; OCLN (IntAct/BioGRID/HPRD) [PMID 9792688, 10601346, 12169098, 18662404, 23758859, 26090670 and 3 more]; ODF2 (IntAct/BioGRID) [PMID 26638075]; OVOL2 (BioGRID) [PMID 35896951]; PALS1 (IntAct) [PMID 33864728]; PAN2 (BioGRID) [PMID 23398456]; PARD3 (BioGRID) [PMID 11257119, 34079125]; PARD6A (BioGRID) [PMID 11257119]; PCBP1 (BioGRID) [PMID 35102251]; PCF11 (BioGRID) [PMID 35831314]; PEA15 (BioGRID) [PMID 24710276]; PEAK1 (BioGRID) [PMID 34079125]; PFN1 (BioGRID) [PMID 34079125].
TJP1 interacts with PHGDH (IntAct) [PMID 28877994]; PHLPP1 (BioGRID) [PMID 33397691]; PIN1 (BioGRID) [PMID 26344197]; PKHD1 (BioGRID) [PMID 11257119, 34079125]; PLEC (IntAct/BioGRID/HPRD) [PMID 16944923]; PLEKHA4 (BioGRID) [PMID 31091453]; PLEKHA7 (IntAct) [PMID 28877994]; PML (BioGRID) [PMID 34795231]; POC5 (IntAct) [PMID 35709258]; PPIE (BioGRID) [PMID 27684187]; PPP1CB (IntAct/BioGRID) [PMID 26496610]; PPP1R13B (BioGRID) [PMID 34079125]; PRC1 (BioGRID) [PMID 31586073]; PRKCI (BioGRID) [PMID 11257119]; PRKD2 (BioGRID) [PMID 30652415]; PRPF8 (HPRD) [PMID 11060040]; PSENEN (BioGRID) [PMID 33961781]; PSMA5 (BioGRID) [PMID 31262043]; PTBP1 (BioGRID/HPRD) [PMID 11060040, 35831314]; PTPN14 (BioGRID/HPRD) [PMID 12808048]; PTPN3 (BioGRID) [PMID 28675297]; PVR (IntAct) [PMID 17717529]; RAB8B (BioGRID) [PMID 12639940]; RAD18 (BioGRID) [PMID 27377895]; RAE1 (BioGRID) [PMID 19615732].
TJP1 interacts with RAF1 (BioGRID) [PMID 36244648]; RAPGEF2 (BioGRID) [PMID 25332235]; RASSF8 (BioGRID) [PMID 34079125]; RHOA (BioGRID) [PMID 31871319]; RHOB (BioGRID) [PMID 31871319, 34079125]; RHOF (BioGRID) [PMID 31871319]; RICTOR (BioGRID) [PMID 35973513]; RIGI (BioGRID) [PMID 32513696]; RNF166 (IntAct/BioGRID) [PMID 26186194, 28514442, 33961781]; RNF168 (BioGRID) [PMID 27558965]; RNF4 (BioGRID) [PMID 29180619]; RNF43 (BioGRID) [PMID 34702444]; RPGRIP1L (IntAct/BioGRID) [PMID 26638075]; RPN1 (IntAct) [PMID 28877994]; RPRD1B (IntAct) [PMID 28877994]; RPSA (IntAct) [PMID 28877994]; RRBP1 (IntAct) [PMID 28877994]; RSPRY1 (IntAct) [PMID 28877994]; RTN4 (BioGRID) [PMID 22939629]; SAFB (IntAct) [PMID 28877994]; SASS6 (IntAct/BioGRID) [PMID 26638075]; SCO2 (BioGRID) [PMID 22939629]; SDC4 (IntAct) [PMID 28877994]; SEC13 (IntAct) [PMID 28877994]; SEC23A (IntAct) [PMID 28877994].
TJP1 interacts with SEC23B (IntAct) [PMID 28877994]; SEC24C (IntAct) [PMID 28877994]; SEH1L (IntAct) [PMID 28877994]; SEMA7A (IntAct) [PMID 28877994]; SEPHS1 (IntAct) [PMID 28877994]; SEPTIN2 (IntAct) [PMID 28877994]; SEPTIN7 (IntAct) [PMID 28877994]; SERPINH1 (IntAct) [PMID 28877994]; SET (IntAct) [PMID 28877994]; SETD1A (IntAct) [PMID 28877994]; SF1 (IntAct) [PMID 28877994]; SFN (IntAct/BioGRID) [PMID 36931259]; SFPQ (IntAct/BioGRID/HPRD) [PMID 11060040, 28877994, 35831314]; SGF29 (IntAct) [PMID 28877994]; SGTA (IntAct) [PMID 28877994]; SH3D19 (BioGRID) [PMID 34079125]; SH3GL1 (IntAct) [PMID 28877994]; SH3KBP1 (IntAct) [PMID 28877994]; SHKBP1 (IntAct) [PMID 28877994]; SIPA1L1 (BioGRID) [PMID 34079125]; SIPA1L3 (IntAct/BioGRID) [PMID 28877994, 34079125]; SIRT7 (BioGRID) [PMID 22586326]; SLBP (IntAct) [PMID 28877994]; SMC2 (HPRD) [PMID 11060040]; SMN1 (IntAct) [PMID 28877994].
TJP1 interacts with SMN2 (IntAct) [PMID 28877994]; SMTN (IntAct) [PMID 28877994]; SNCA (BioGRID) [PMID 36634849]; SNRNP70 (IntAct) [PMID 28877994]; SNW1 (IntAct) [PMID 28877994]; SNX27 (BioGRID) [PMID 34315543]; SNX9 (IntAct) [PMID 28877994]; SORBS1 (IntAct) [PMID 28877994]; SORBS2 (IntAct) [PMID 28877994]; SOWAHB (BioGRID) [PMID 33961781]; SPATA46 (BioGRID) [PMID 33961781]; SPINT1 (IntAct) [PMID 28877994]; SPTAN1 (IntAct/BioGRID/HPRD) [PMID 16944923, 28877994]; SPTBN1 (IntAct) [PMID 28877994]; SQSTM1 (IntAct/BioGRID) [PMID 28877994, 30581152]; SRC (IntAct) [PMID 28877994]; SRRM2 (IntAct) [PMID 28877994]; SRRT (IntAct) [PMID 28877994]; SRSF10 (BioGRID) [PMID 35831314]; SSR1 (IntAct) [PMID 28877994]; SSTR3 (IntAct/BioGRID) [PMID 19071123]; STAU1 (BioGRID) [PMID 36232890]; STK24 (BioGRID) [PMID 35831314]; STK26 (BioGRID) [PMID 35831314]; STOML2 (IntAct) [PMID 28877994].
TJP1 interacts with STON2 (IntAct) [PMID 28877994]; STRN (BioGRID) [PMID 18502210]; SUGP1 (BioGRID) [PMID 22939629]; SUMO1 (BioGRID) [PMID 33961781]; SUN2 (IntAct/BioGRID) [PMID 28514442]; TACSTD2 (IntAct) [PMID 20651236]; TBCK (IntAct/BioGRID) [PMID 32707033]; TCF7L2 (BioGRID) [PMID 27684187]; TERF2IP (BioGRID) [PMID 35831314]; THOC5 (BioGRID) [PMID 26344197]; TIPARP (BioGRID) [PMID 35439318]; TJP2 (IntAct/BioGRID/HPRD) [PMID 7542259, 9792688, 10026224, 10575001, 24255178, 26344197 and 2 more]; TJP3 (BioGRID/HPRD) [PMID 9531559, 10575001]; TLE2 (BioGRID) [PMID 37689310]; TOLLIP (BioGRID) [PMID 33545068]; TP53BP2 (BioGRID) [PMID 34079125]; TRIM37 (BioGRID) [PMID 32908313]; TRIM67 (BioGRID) [PMID 36215168]; TRIM68 (BioGRID) [PMID 33961781]; TRPC4 (HPRD) [PMID 15540229]; TTC3 (IntAct) [PMID 35914814]; TUBA1A (IntAct) [PMID 27291054]; TUBA1C (IntAct/BioGRID/HPRD) [PMID 16944923]; TUBB (IntAct/BioGRID/HPRD) [PMID 16944923]; TUBB3 (IntAct) [PMID 27291054].
TJP1 interacts with TUBB4A (IntAct/BioGRID/HPRD) [PMID 16944923]; U2AF1 (HPRD) [PMID 11060040]; U2AF2 (BioGRID/HPRD) [PMID 11060040, 35831314]; UBN1 (HPRD) [PMID 18823282]; UQCRB (IntAct/BioGRID) [PMID 28514442]; USP15 (BioGRID) [PMID 35831314]; VAPA (BioGRID) [PMID 22939629]; VAPB (BioGRID) [PMID 22939629]; VASP (BioGRID) [PMID 34079125]; VCL (BioGRID) [PMID 34079125]; VIM (IntAct/BioGRID/HPRD) [PMID 16944923]; VIRMA (BioGRID) [PMID 29507755]; VMP1 (IntAct/BioGRID) [PMID 17724469]; WDR3 (BioGRID) [PMID 26344197]; WWP2 (BioGRID) [PMID 31048545, 33961781]; WWTR1 (IntAct) [PMID 20850437]; XPO1 (BioGRID) [PMID 26673895]; YAP1 (BioGRID) [PMID 27684187]; YBX3 (BioGRID) [PMID 16508013]; YWHAB (IntAct/BioGRID) [PMID 36931259]; YWHAG (IntAct/BioGRID) [PMID 36931259]; YWHAH (IntAct/BioGRID) [PMID 36931259]; YWHAQ (IntAct/BioGRID) [PMID 36931259]; YWHAZ (IntAct/BioGRID) [PMID 36931259]; ZBTB18 (IntAct) [PMID 35800763].
TJP1 interacts with ZDHHC5 (IntAct) [PMID 31402609]; ZNF507 (BioGRID) [PMID 34079125]; ZPR1 (BioGRID) [PMID 22939629]; ZRANB1 (BioGRID) [PMID 35944360]; ZUP1 (BioGRID) [PMID 29576527]; ZYX (BioGRID) [PMID 34079125].
TJP1 is in a complex with ACTB (CORUM) [PMID 15834686]; CAPRIN1 (CORUM) [PMID 11060040]; CDH5 (CORUM) [PMID 18662404]; CLP1 (CORUM) [PMID 11060040]; CPSF3 (CORUM) [PMID 11060040]; CPSF6 (CORUM) [PMID 11060040]; CPSF7 (CORUM) [PMID 11060040]; CTNNB1 (CORUM) [PMID 18662404]; DHX16 (CORUM) [PMID 11060040]; DTNA (CORUM) [PMID 15834686]; ERCC3 (CORUM) [PMID 11060040]; GTF2H4 (CORUM) [PMID 11060040]; KDR (CORUM) [PMID 18662404]; MRE11 (CORUM) [PMID 11060040]; NUDT21 (CORUM) [PMID 11060040]; PCF11 (CORUM) [PMID 11060040]; PKP1 (CORUM) [PMID 27015268]; PTBP1 (CORUM) [PMID 11060040]; SFPQ (CORUM) [PMID 11060040]; U2AF1 (CORUM) [PMID 11060040]; U2AF2 (CORUM) [PMID 11060040].